Organism: Homo sapiens
Source: Harmonizome dataset HMDB Metabolites of Enzymes
Set type: metabolite
Association: protein-metabolite associations by manual literature curation
Measurement: association by literature curation

Genes (77):
- SGMS1 (sphingomyelin synthase 1)
- PCTP (phosphatidylcholine transfer protein)
- PLA2G4E (phospholipase A2 group IVE)
- ARFGAP1 (ARF GTPase activating protein 1)
- PLA2G15 (phospholipase A2 group XV)
- PEBP1 (phosphatidylethanolamine binding protein 1)
- LPCAT2 (lysophosphatidylcholine acyltransferase 2)
- PLA2G2A (phospholipase A2 group IIA)
- PITPNM3 (PITPNM family member 3)
- CLC (Charcot-Leyden crystal galectin)
- MOGAT2 (monoacylglycerol O-acyltransferase 2)
- PLD6 (phospholipase D family member 6)
- PITPNM1 (phosphatidylinositol transfer protein membrane associated 1)
- PCYT1B (phosphate cytidylyltransferase 1B, choline)
- ATP10A (ATPase phospholipid transporting 10A (putative))
- PLCD3 (phospholipase C delta 3)
- PLSCR5 (phospholipid scramblase family member 5)
- ATP8B4 (ATPase phospholipid transporting 8B4 (putative))
- PLA2G4D (phospholipase A2 group IVD)
- PLA2G2C (phospholipase A2 group IIC)
- LPCAT1 (lysophosphatidylcholine acyltransferase 1)
- PTDSS1 (phosphatidylserine synthase 1)
- CEPT1 (choline/ethanolamine phosphotransferase 1)
- PLA2G12B (phospholipase A2 group XIIB)
- PLA2G2E (phospholipase A2 group IIE)
- LCAT (lecithin-cholesterol acyltransferase)
- PLTP (phospholipid transfer protein)
- ATP8A1 (ATPase phospholipid transporting 8A1)
- PLSCR3 (phospholipid scramblase 3)
- LYPLA1 (lysophospholipase 1)
- PLA2G12A (phospholipase A2 group XIIA)
- ABCB4 (ATP binding cassette subfamily B member 4)
- ATP10D (ATPase phospholipid transporting 10D (putative))
- ATP8B2 (ATPase phospholipid transporting 8B2)
- PLA2G4B (phospholipase A2 group IVB)
- SGMS2 (sphingomyelin synthase 2)
- PLSCR1 (phospholipid scramblase 1)
- PLD2 (phospholipase D2)
- ATP11C (ATPase phospholipid transporting 11C (ATP11C blood group))
- PLB1 (phospholipase B1)
- PLA2G6 (phospholipase A2 group VI)
- PLD3 (phospholipase D family member 3)
- PLA2G3 (phospholipase A2 group III)
- PLA2G10 (phospholipase A2 group X)
- ATP8A2 (ATPase phospholipid transporting 8A2)
- PEBP4 (phosphatidylethanolamine binding protein 4)
- LRAT (lecithin retinol acyltransferase)
- PLA2G4C (phospholipase A2 group IVC)
- PLA2G4F (phospholipase A2 group IVF)
- BDH1 (3-hydroxybutyrate dehydrogenase 1)
- PITPNA (phosphatidylinositol transfer protein alpha)
- PLA2G1B (phospholipase A2 group IB)
- PLA2G5 (phospholipase A2 group V)
- PEMT (phosphatidylethanolamine N-methyltransferase)
- CHPT1 (choline phosphotransferase 1)
- PCYT1A (phosphate cytidylyltransferase 1A, choline)
- LPCAT3 (lysophosphatidylcholine acyltransferase 3)
- ATP11A (ATPase phospholipid transporting 11A)
- PLA2G2F (phospholipase A2 group IIF)
- PLSCR2 (phospholipid scramblase 2)
- ATP9A (ATPase phospholipid transporting 9A)
- PLD4 (phospholipase D family member 4)
- PLA2G4A (phospholipase A2 group IVA)
- CHKA (choline kinase alpha)
- PNPLA6 (patatin like domain 6, lysophospholipase)
- PITPNM2 (phosphatidylinositol transfer protein membrane associated 2)
- ATP11B (ATPase phospholipid transporting 11B (putative))
- SCGB1A1 (secretoglobin family 1A member 1)
- APOA5 (apolipoprotein A5)
- PLD1 (phospholipase D1)
- ATP8B3 (ATPase phospholipid transporting 8B3)
- ATP10B (ATPase phospholipid transporting 10B (putative))
- PLA2G2D (phospholipase A2 group IID)
- ATP8B1 (ATPase phospholipid transporting 8B1)
- PITPNB (phosphatidylinositol transfer protein beta)
- PLSCR4 (phospholipid scramblase 4)
- LYPLA2 (lysophospholipase 2)

Set: PC(18:2(9Z,12Z)/22:6(4Z,7Z,10Z,13Z,16Z,19Z))
Link: http://www.hmdb.ca/metabolites/HMDB08156
